# ARACHIDONIC ACID

Organism: Homo sapiens
Source: Probes & Drugs

Targets (50):
- ALDH1A1 (aldehyde dehydrogenase 1 family member A1): biochemical pActivity 5.32
- ALOX15 (arachidonate 15-lipoxygenase): biochemical pActivity 6.8
- BLM (BLM RecQ like helicase): biochemical pActivity 4.6
- CACNA1C (calcium voltage-gated channel subunit alpha1 C): cellular pActivity 5.16
- CASP1 (caspase 1): biochemical pActivity 4.5
- CLCN2 (chloride voltage-gated channel 2): activator
- CYP19A1 (cytochrome P450 family 19 subfamily A member 1): biochemical pActivity 4.55
- CYP1A2 (cytochrome P450 family 1 subfamily A member 2): biochemical pActivity 5.33
- CYP3A4 (cytochrome P450 family 3 subfamily A member 4): biochemical pActivity 4.75
- FABP4 (fatty acid binding protein 4): biochemical pActivity 5.56
- FABP5 (fatty acid binding protein 5): biochemical pActivity 5.3
- FFP: biochemical pActivity 4.43
- GROL: biochemical pActivity 4.94
- GROS: biochemical pActivity 4.94
- HPGD (15-hydroxyprostaglandin dehydrogenase): biochemical pActivity 4.75
- HSD17B10 (hydroxysteroid 17-beta dehydrogenase 10): biochemical pActivity 5.55
- HSPD1 (heat shock protein family D (Hsp60) member 1): biochemical pActivity 5.35
- HSPE1 (heat shock protein family E (Hsp10) member 1): biochemical pActivity 5.35
- KCND2 (potassium voltage-gated channel subfamily D member 2): blocker; biochemical pActivity 5.7
- KCNJ4 (potassium inwardly rectifying channel subfamily J member 4): agonist; biochemical pActivity 6.35
- KCNJ5 (potassium inwardly rectifying channel subfamily J member 5): agonist
- KCNK10 (potassium two pore domain channel subfamily K member 10): activator
- KCNK18 (potassium two pore domain channel subfamily K member 18): inhibitor
- KCNK2 (potassium two pore domain channel subfamily K member 2): activator; biochemical pActivity 5.0
- KCNK3 (potassium two pore domain channel subfamily K member 3): blocker
- KCNK4 (potassium two pore domain channel subfamily K member 4): activator
- KDM4E (lysine demethylase 4E): biochemical pActivity 4.57
- KMT2A (lysine methyltransferase 2A): biochemical pActivity 4.62
- L3MBTL1 (L3MBTL histone methyl-lysine binding protein 1): biochemical pActivity 4.4
- LMNA (lamin A/C): biochemical pActivity 4.8
- MAPT (microtubule associated protein tau): biochemical pActivity 4.85
- MEN1 (menin 1): biochemical pActivity 4.62
- NR4A2 (nuclear receptor subfamily 4 group A member 2): biochemical pActivity 4.3
- PPARA (peroxisome proliferator activated receptor alpha): biochemical pActivity 5.92
- PPARD (peroxisome proliferator activated receptor delta): biochemical pActivity 5.51
- PPARG (peroxisome proliferator activated receptor gamma): biochemical pActivity 5.8
- PPP5C (protein phosphatase 5 catalytic subunit): biochemical pActivity 4.11
- PRKCZ (protein kinase C zeta): activator
- PTGS1 (prostaglandin-endoperoxide synthase 1): inhibitor
- PTGS2 (prostaglandin-endoperoxide synthase 2): biochemical pActivity 5.09
- RECQL (RecQ like helicase): biochemical pActivity 5.0
- RORC (RAR related orphan receptor C): biochemical pActivity 4.47
- SLCO1B1 (solute carrier organic anion transporter family member 1B1): cellular pActivity 6.35
- SLCO1B3 (solute carrier organic anion transporter family member 1B3): cellular pActivity 6.03
- TDP1 (tyrosyl-DNA phosphodiesterase 1): biochemical pActivity 4.75
- TGR: biochemical pActivity 4.75
- TRPC6 (transient receptor potential cation channel subfamily C member 6): activator
- TRPM2 (transient receptor potential cation channel subfamily M member 2): potentiator
- TRPV4 (transient receptor potential cation channel subfamily V member 4): activator; biochemical pActivity 5.0
- USP2 (ubiquitin specific peptidase 2): biochemical pActivity 5.5
